Lassa virus Josiah: curated Gene Ontology annotations
Source: UniProt-GOA
Evidence codes: IDA direct assay; IMP mutant phenotype; IPI physical interaction; ISS sequence or structural similarity

RNA-templated viral transcription (biological process, GO:0039696)
- L (RNA-directed RNA polymerase L): involved in, ISS
- N (Nucleoprotein): involved in, ISS

negative stranded viral RNA replication (biological process, GO:0039689)
- L: involved in, ISS
- N: involved in, ISS

symbiont-mediated suppression of host cytoplasmic pattern recognition receptor signaling pathway via inhibition of IRF3 activity (biological process, GO:0039548)
- N: involved in, IMP PMID:21262835

viral budding from plasma membrane (biological process, GO:0046761)
- Z (RING finger protein Z): involved in, IDA PMID:25722347; involved in, IDA PMID:15452271

3'-5' exonuclease activity (molecular function, GO:0008408)
- N: enables, IMP PMID:21262835

identical protein binding (molecular function, GO:0042802)
- N: enables, IPI with UniProtKB:P13699 PMID:21085117

protein binding (molecular function, GO:0005515)
- Z: enables, IPI with UniProtKB:P06730 PMID:20212144
- GPC (Pre-glycoprotein polyprotein GP complex): enables, IPI with UniProtKB:P11279 PMID:24970085
